microRNA set: AC005253.2
Species: Homo sapiens
Database: miEAA, NPInter mature

microRNAs (6):
- hsa-miR-149-3p
- hsa-miR-125a-3p
- hsa-miR-151a-3p
- hsa-miR-6504-3p
- hsa-miR-151b
- hsa-miR-3064-3p
